Relations of Homo sapiens DEUP1 in MSigDB transcription factor motif sets, through Pathway Commons

DEUP1 has its expression controlled by FOXO4; SOX5.